histone H3K14 ubiquitin ligase activity
Candidozyma auris, Gene Ontology annotations

Catalysis of the transfer of a ubiquitin molecule to histone 3 at the lysine-14 residue.

Identifier: GO:0140851
Synonyms: histone H3-K14 ubiquitin ligase activity; histone ubiquitin ligase activity (H3-K14 specific)
Parent terms: is a histone H3 ubiquitin ligase activity
Aspect: molecular function
Evidence codes: IEA electronic annotation

Genes annotated directly (1):
- B9J08_002369: enables, IEA
